Organism: Homo sapiens
Source: Harmonizome dataset Pathway Commons Protein-Protein Interactions
Set type: interacting protein
Association: protein-protein associations from low-throughput or high-throughput protein-protein interaction data
Measurement: association by data aggregation

Genes (18):
CDC34, MITF, DHX36, NRF1, HDAC9, VHL, KAT5, SP1, CDC16, LEF1, SIN3A, RUVBL2, CTNNB1, RBX1, RUVBL1, UBC, HLA-B, TRIM29

Set: HINT1
histidine triad nucleotide binding protein 1. The protein encoded by this gene can hydrolyze substrates such as AMP-morpholidate, AMP-N-alanine methyl ester, AMP-alpha-acetyl lysine methyl ester, and AMP-NH2. The encoded protein interacts with these substrates via a histidine triad motif, which is part of the loop that binds to the substrate. This gene has been found to be a tumor suppressing gene. Several transcript variants, but only one of them protein-coding, have been found for this gene. [provided by RefSeq, Dec 2012] (NCBI Entrez Gene Database, 3094)
Link: http://www.ncbi.nlm.nih.gov/gene/3094
